Organism: Homo sapiens
Source: ChEA3 tissue library, cervix
Content: genes co-expressed with the factor in samples of this tissue

Co-expressed genes (300):
ZNF790, SPATA17, NPFFR1, THAP9, ACSL6, GTF2IRD2, SYP, ITIH5, ERCC4, IL5RA, PRKN, ZFP14, SCIMP, ZNF567, BNIP3P37, DZANK1, CACNG2, AGXT, MITD1, YIPF4, RP11-43P5.1, AL360294.1, SERF1A, CHST5, FBXO27,
C2orf92, LILRA6, FCRL2, TTC39B, DLEC1, SPN, ZNF44, TRMT9B, TNFSF14, NMNAT1, LYPD5, ZNF321P, ZNF345, ZNF829, FCGR3B, ZNF429, KCNG4, CRX, FAM9C, CR1, CORIN, MRPS17P1, RP11-113I24.1, SAMD5, CA5B,
TLCD3B, RASGRP3, CFAP20DC, PPM1K, BCDIN3D, AP006285.1, AP006285.2, GRK4, UPB1, ENTPD1, FGD4, GPR85, SENP7, ATP6V0D2, FFAR2, IHO1, YWHAQP5, PHACTR1, ZNF253, ZNF273, ZNF662, DOCK8, RASSF2, SLC51A, SIGLEC10,
ZNF747, MYO9A, CMB9-22P13.1, PDGFA, ZBTB8B, RPL7P6, TMEM130, AFF3, PLBD1, CD47, TBCCD1, WNT3, AC111200.2, ZNF713, PRND, GEMIN6, P2RY13, AL049794.1, DUSP28, CTB-134H23.3, RAB21, CCDC27, APOBEC3G, GAPDHP72, ZNF969P,
ZNF737, ZNF383, IPO5P1, UBTFL9, RPLP0P2, PLEKHA3, ZNF788P, ANXA4, PRSS27, RPGRIP1, LILRB5, TAGAP, LRRC69, ZNF583, TTYH1, ZNF70, SENP2, ZNF793, SDC3, ZNF487, CYP20A1, PDCD6IPP2, S100A7, SLC11A1, SAG,
NDUFV3, TIPE3, NICN1, HCAR2, ZNF708, DDX25, PLXDC1, PTPN22, ST18, FAM221A, XPNPEP3, SAMD3, APBB1IP, DCUN1D3, FLT3LG, LSP1P3, OR5AC4P, OR5AK2, RP11-748L13.7, SIGLEC20P, TRAV28, USP9YP14, DOCK8-AS1, TRGVA, OR10Q2P,
OR14K1, ZNF470, C17orf75, MR1, IKZF3, DFFB, ZNF283, OR5AN2P, SFTPB, RP11-586D19.1, PCDH11X, SEPTIN14, IGLC6, RP11-153I24.5, ATP1A4, LRRC70, HCAR3, SNX22, TBC1D7, GCNT4, ZNF766, SSTR2, KLRB1, MYO1F, PGM5P2,
ST8SIA4, RP5-1000K24.2, RNASE2, ZC3H12D, NT5DC3, CSF3R, LRRIQ1, PCDHA10, LY6G5C, PAK3, ZNF568, UBXN2A, KCNJ15, ZEB2, TPH1, SERPINA15P, TIAL1, ZNF91, RBMY2BP, PLEKHO1, SLC3A1, BAZ2B, CRYZL1, FAM166AP2, PROK2,
KCNJ3, RP4-701O16.5, IGLV3-24, RP11-507J18.1, FER1L5, ZNF397, AMD1P4, LRRC56, SLC24A4, ABRAXAS1, ARHGEF38, HTR1A, ZNF677, GPR65, ZNF844, CD34, OR7E25P, PSTPIP1, EFCAB12, CARD8, ZNF506, SLC25A34, RP11-522B15.1, CALCOCO2, RP11-347C12.3,
TMEM191C, TMEM116, TSLIG1, PKNOX1, ZNF724, SYT5, DEFA1, TBXAS1, ARHGAP15, ZNF527, RP11-10F11.2, AS3MT, RUBCN, HSH2D, MYOG, CFAP299, FAM74A4, TMSB15B, RNASE3, PNLIPRP1, HMGN2P46, LRRC57, CCDC30, ZNF556, TNFSF13B,
OR5BB1P, TSPAN10, KRT23, ABHD1, COQ10A, AL353898.1, DISP2, HIF3A, AC016894.1, BCAS1, LIPT1, XCL2, KCNJ6, ALPK1, A1BG, CTD-3088G3.8, SCLT1, SNRNP35, AC006022.4, AC007253.1, AC090625.1, AC093787.1, GRPEL2P3, HLFP1, OR11K2P,
RBMY2AP, RBMY2CP, RBMY2DP, RBMY2NP, RP11-10F11.3, RP11-273P3.1, RP11-529I21.2, RPL30P16, SERF1AP1, TRMT112P5, GCC2, NEFLP1, RPL29P32, HYLS1, RP11-142C4.5, OR2T5, MDS2, AC005255.5, OR10D5P, NEUROD6, VNN2, CXCL14, AC006466.5, OR2AS1P, OR2W5

Transcription factor: ZNF566 (zinc finger protein 566)
